Organism: Homo sapiens
Source: miEAA, MNDR precursor

microRNAs (527):
hsa-mir-1322, hsa-mir-498, hsa-mir-1305, hsa-mir-3196, hsa-let-7e, hsa-mir-103b-1, hsa-mir-520d, hsa-mir-935, hsa-mir-365a, hsa-mir-718, hsa-mir-378d-2, hsa-mir-194-1, hsa-mir-3130-2, hsa-mir-501, hsa-mir-489, hsa-let-7i, hsa-mir-548d-2, hsa-mir-1256, hsa-mir-218-2, hsa-mir-340, hsa-mir-3148, hsa-mir-128-2, hsa-mir-335, hsa-mir-34c, hsa-mir-550b-1,
hsa-mir-569, hsa-mir-515-1, hsa-mir-941-3, hsa-mir-1271, hsa-mir-181d, hsa-mir-142, hsa-mir-1246, hsa-mir-376b, hsa-mir-16-2, hsa-mir-523, hsa-mir-526a-1, hsa-mir-1302-3, hsa-mir-552, hsa-mir-495, hsa-mir-302b, hsa-mir-550a-3, hsa-mir-450a-1, hsa-mir-34b, hsa-mir-638, hsa-mir-28, hsa-mir-521-1, hsa-mir-183, hsa-mir-320a, hsa-mir-449b, hsa-mir-7-1,
hsa-mir-369, hsa-mir-1302-6, hsa-mir-2355, hsa-mir-542, hsa-mir-130b, hsa-mir-520b, hsa-mir-320e, hsa-mir-526b, hsa-mir-146a, hsa-mir-512-2, hsa-mir-515-2, hsa-mir-148a, hsa-mir-510, hsa-mir-296, hsa-mir-433, hsa-mir-519c, hsa-mir-29c, hsa-mir-514a-1, hsa-mir-191, hsa-mir-218-1, hsa-mir-942, hsa-mir-455, hsa-mir-200c, hsa-let-7a-3, hsa-mir-208a,
hsa-mir-599, hsa-mir-641, hsa-mir-107, hsa-mir-19b-2, hsa-mir-361, hsa-mir-493, hsa-mir-376a-1, hsa-mir-1301, hsa-mir-521-2, hsa-mir-652, hsa-mir-372, hsa-mir-518f, hsa-mir-628, hsa-mir-188, hsa-mir-655, hsa-mir-378e, hsa-mir-202, hsa-mir-663a, hsa-mir-324, hsa-mir-487a, hsa-mir-1302-2, hsa-mir-135a-1, hsa-mir-598, hsa-mir-648, hsa-mir-614,
hsa-mir-200b, hsa-mir-1469, hsa-mir-483, hsa-mir-577, hsa-mir-602, hsa-mir-329-1, hsa-mir-885, hsa-mir-3940, hsa-mir-145, hsa-mir-509-1, hsa-mir-98, hsa-mir-367, hsa-mir-124-1, hsa-mir-1245a, hsa-let-7f-1, hsa-mir-200a, hsa-mir-548a-2, hsa-mir-512-1, hsa-mir-194-2, hsa-mir-151b, hsa-mir-224, hsa-mir-29b-1, hsa-mir-432, hsa-mir-9-1, hsa-mir-27b,
hsa-mir-499b, hsa-mir-518a-1, hsa-mir-140, hsa-mir-32, hsa-mir-302c, hsa-mir-378h, hsa-mir-1179, hsa-mir-509-2, hsa-mir-544a, hsa-mir-301b, hsa-mir-492, hsa-mir-744, hsa-mir-374a, hsa-mir-548a-3, hsa-mir-197, hsa-mir-185, hsa-mir-193b, hsa-mir-2110, hsa-mir-411, hsa-mir-92b, hsa-mir-590, hsa-mir-1245b, hsa-mir-1231, hsa-mir-33b, hsa-mir-1285-1,
hsa-mir-1258, hsa-mir-103a-2, hsa-mir-539, hsa-mir-302a, hsa-mir-301a, hsa-mir-329-2, hsa-mir-30c-2, hsa-mir-302d, hsa-mir-451b, hsa-mir-212, hsa-mir-767, hsa-mir-17, hsa-mir-711, hsa-mir-320b-1, hsa-mir-320c-2, hsa-mir-133a-2, hsa-mir-654, hsa-mir-9-2, hsa-mir-1290, hsa-mir-425, hsa-let-7c, hsa-mir-95, hsa-mir-1184-1, hsa-mir-96, hsa-mir-551a,
hsa-mir-1228, hsa-mir-378i, hsa-mir-187, hsa-mir-192, hsa-mir-567, hsa-mir-125a, hsa-let-7f-2, hsa-mir-517a, hsa-mir-1207, hsa-mir-505, hsa-mir-346, hsa-let-7a-2, hsa-mir-451a, hsa-mir-153-1, hsa-mir-3179-3, hsa-mir-500b, hsa-mir-1302-5, hsa-mir-1286, hsa-mir-124-2, hsa-mir-637, hsa-mir-29a, hsa-mir-124-3, hsa-mir-370, hsa-mir-422a, hsa-mir-544b,
hsa-mir-146b, hsa-mir-520e, hsa-mir-382, hsa-mir-497, hsa-mir-561, hsa-mir-384, hsa-mir-20b, hsa-mir-132, hsa-mir-342, hsa-mir-148b, hsa-mir-600, hsa-mir-519a-2, hsa-mir-1275, hsa-mir-874, hsa-mir-155, hsa-mir-320d-2, hsa-mir-23a, hsa-mir-708, hsa-mir-548d-1, hsa-mir-153-2, hsa-mir-499a, hsa-mir-328, hsa-mir-375, hsa-mir-26b, hsa-mir-944,
hsa-mir-660, hsa-mir-101-2, hsa-mir-610, hsa-mir-766, hsa-let-7g, hsa-mir-221, hsa-mir-10a, hsa-mir-624, hsa-mir-605, hsa-mir-516a-1, hsa-mir-519d, hsa-mir-15a, hsa-mir-596, hsa-mir-1-2, hsa-mir-657, hsa-mir-27a, hsa-mir-1236, hsa-mir-769, hsa-mir-147a, hsa-mir-138-1, hsa-mir-619, hsa-mir-520g, hsa-mir-222, hsa-mir-494, hsa-mir-1285-2,
hsa-mir-584, hsa-mir-450a-2, hsa-mir-184, hsa-mir-1180, hsa-mir-1233-1, hsa-mir-135b, hsa-mir-486-1, hsa-mir-18a, hsa-mir-491, hsa-mir-186, hsa-mir-9-3, hsa-mir-632, hsa-mir-199a-2, hsa-mir-190a, hsa-mir-502, hsa-mir-18b, hsa-mir-1302-7, hsa-mir-20a, hsa-mir-19b-1, hsa-mir-299, hsa-mir-128-1, hsa-mir-668, hsa-mir-545, hsa-mir-100, hsa-mir-1302-8,
hsa-mir-593, hsa-mir-92a-2, hsa-mir-125b-2, hsa-mir-339, hsa-mir-223, hsa-mir-7-2, hsa-mir-129-1, hsa-mir-331, hsa-mir-376a-2, hsa-mir-376c, hsa-mir-616, hsa-mir-190b, hsa-mir-144, hsa-mir-591, hsa-mir-300, hsa-mir-99a, hsa-mir-1229, hsa-mir-518a-2, hsa-mir-409, hsa-mir-30e, hsa-mir-31, hsa-mir-527, hsa-mir-151a, hsa-mir-514a-2, hsa-mir-26a-2,
hsa-mir-1909, hsa-mir-30d, hsa-mir-181a-1, hsa-mir-671, hsa-mir-601, hsa-mir-506, hsa-mir-130a, hsa-mir-522, hsa-mir-365b, hsa-mir-636, hsa-mir-105-2, hsa-mir-196b, hsa-mir-23b, hsa-mir-379, hsa-mir-24-1, hsa-mir-509-3, hsa-mir-141, hsa-mir-122, hsa-mir-1827, hsa-mir-1293, hsa-mir-181b-1, hsa-mir-627, hsa-mir-129-2, hsa-mir-629, hsa-mir-302e,
hsa-mir-941-4, hsa-mir-298, hsa-mir-182, hsa-mir-518c, hsa-mir-2861, hsa-mir-3179-2, hsa-mir-134, hsa-mir-1202, hsa-mir-630, hsa-mir-675, hsa-mir-524, hsa-mir-635, hsa-mir-938, hsa-mir-22, hsa-mir-1249, hsa-mir-383, hsa-mir-659, hsa-mir-1296, hsa-mir-381, hsa-mir-1915, hsa-mir-34a, hsa-let-7d, hsa-mir-337, hsa-mir-625, hsa-mir-548a-1,
hsa-mir-663b, hsa-mir-3130-1, hsa-mir-511, hsa-mir-513a-1, hsa-mir-650, hsa-mir-217, hsa-mir-374b, hsa-mir-4306, hsa-mir-452, hsa-mir-330, hsa-mir-323a, hsa-mir-518e, hsa-mir-323b, hsa-mir-519b, hsa-mir-517c, hsa-mir-33a, hsa-mir-583, hsa-mir-320c-1, hsa-mir-3151, hsa-mir-1224, hsa-mir-154, hsa-mir-196a-1, hsa-mir-320b-2, hsa-mir-208b, hsa-mir-519a-1,
hsa-mir-105-1, hsa-mir-550b-2, hsa-mir-525, hsa-mir-30b, hsa-mir-127, hsa-mir-21, hsa-mir-513a-2, hsa-mir-642b, hsa-mir-15b, hsa-mir-532, hsa-mir-199a-1, hsa-mir-195, hsa-mir-139, hsa-mir-204, hsa-mir-181a-2, hsa-mir-1273c, hsa-mir-106a, hsa-mir-136, hsa-mir-513c, hsa-mir-615, hsa-mir-922, hsa-mir-99b, hsa-mir-373, hsa-mir-550a-2, hsa-mir-371a,
hsa-mir-7-3, hsa-mir-3179-1, hsa-mir-1972-1, hsa-mir-1302-4, hsa-mir-519e, hsa-mir-133a-1, hsa-mir-658, hsa-mir-362, hsa-mir-550a-1, hsa-mir-1183, hsa-mir-216a, hsa-mir-513b, hsa-mir-24-2, hsa-let-7a-1, hsa-mir-431, hsa-mir-520c, hsa-mir-92a-1, hsa-mir-1297, hsa-mir-758, hsa-mir-448, hsa-mir-570, hsa-mir-378b, hsa-mir-103b-2, hsa-mir-873, hsa-mir-429,
hsa-mir-211, hsa-mir-378c, hsa-mir-16-1, hsa-mir-646, hsa-mir-1227, hsa-mir-548b, hsa-mir-633, hsa-mir-325, hsa-mir-664a, hsa-mir-1287, hsa-mir-10b, hsa-mir-572, hsa-mir-662, hsa-mir-661, hsa-mir-488, hsa-mir-214, hsa-mir-101-1, hsa-mir-1303, hsa-mir-490, hsa-mir-203a, hsa-mir-103a-1, hsa-mir-138-2, hsa-mir-1299, hsa-mir-1323, hsa-mir-503,
hsa-mir-450b, hsa-mir-345, hsa-mir-4257, hsa-let-7b, hsa-mir-378d-1, hsa-mir-378f, hsa-mir-526a-2, hsa-mir-93, hsa-mir-377, hsa-mir-106b, hsa-mir-516b-1, hsa-mir-421, hsa-mir-640, hsa-mir-26a-1, hsa-mir-589, hsa-mir-1181, hsa-mir-125b-1, hsa-mir-1260a, hsa-mir-941-1, hsa-mir-152, hsa-mir-1266, hsa-mir-933, hsa-mir-181c, hsa-mir-485, hsa-mir-30a,
hsa-mir-143, hsa-mir-1302-1, hsa-mir-548c, hsa-mir-29b-2, hsa-mir-149, hsa-mir-25, hsa-mir-193a, hsa-mir-514a-3, hsa-mir-150, hsa-mir-520h, hsa-mir-454, hsa-mir-199b, hsa-mir-126, hsa-mir-378g, hsa-mir-504, hsa-mir-320d-1, hsa-mir-302f, hsa-mir-196a-2, hsa-mir-1234, hsa-mir-410, hsa-mir-608, hsa-mir-210, hsa-mir-1247, hsa-mir-582, hsa-mir-1233-2,
hsa-mir-622, hsa-mir-574, hsa-mir-1471, hsa-mir-30c-1, hsa-mir-508, hsa-mir-363, hsa-mir-216b, hsa-mir-215, hsa-mir-19a, hsa-mir-423, hsa-mir-135a-2, hsa-mir-205, hsa-mir-338, hsa-mir-297, hsa-mir-500a, hsa-mir-378a, hsa-mir-3186, hsa-mir-424, hsa-mir-516a-2, hsa-mir-181b-2, hsa-mir-1-1, hsa-mir-516b-2, hsa-mir-520a, hsa-mir-520f, hsa-mir-449c,
hsa-mir-487b, hsa-mir-642a

microRNA set: Arthritis
